# negative regulation of T cell receptor signaling pathway

Organism: Mus musculus
Source: Gene Ontology annotations
Aspect: biological process
Evidence codes: IBA biological aspect of ancestor; IDA direct assay; IEA electronic annotation; IGI genetic interaction; IMP mutant phenotype; ISO sequence orthology; ISS sequence or structural similarity

Any process that stops, prevents, or reduces the frequency, rate or extent of signaling pathways initiated by the cross-linking of an antigen receptor on a T cell.

Genes annotated directly (24):
- Btn2a2 (butyrophilin, subfamily 2, member A2): acts upstream of or within, IDA PMID:23589618
- Btnl2 (butyrophilin-like 2): acts upstream of or within, IMP PMID:16751379
- Cblb (Cbl proto-oncogene b): acts upstream of or within, IMP PMID:14738763 | involved in, ISS; ISO
- Cd274 (CD274 antigen): involved in, IBA; IEA; ISO
- Ceacam1 (CEA cell adhesion molecule 1): involved in, ISS; ISO
- Csk (c-src tyrosine kinase): involved in, IMP PMID:12612075
- Dgkz (diacylglycerol kinase zeta): involved in, IMP PMID:12883552
- Dusp22 (dual specificity phosphatase 22): acts upstream of or within, IMP PMID:24714587; ISO | involved in, IEA; ISO
- Dusp3 (dual specificity phosphatase 3 (vaccinia virus phosphatase VH1-related)): involved in, IBA; ISO
- Elf1 (E74 like ETS transcription factor 1): acts upstream of or within, IGI with Ubash3a PMID:14738763
- Itpripl1 (inositol 1,4,5-triphosphate receptor interacting protein-like 1): acts upstream of or within, ISO | involved in, IEA; ISO
- Lag3 (lymphocyte-activation gene 3): involved in, IDA PMID:35413245; IDA PMID:35761082; IDA PMID:40101708; IDA PMID:40592325; 2 more
- Laptm5 (lysosomal-associated protein transmembrane 5): involved in, IMP (occurs in spleen) PMID:18619870
- Lgals3 (lectin, galactose binding, soluble 3): involved in, IMP PMID:19706535
- Pawr (pro-apoptotic WT1 regulator): acts upstream of or within, IMP PMID:12970181
- Pdcd1lg2 (programmed cell death 1 ligand 2): involved in, IBA; IEA; ISO
- Prnp (prion protein): involved in, IMP PMID:20145049
- Ptpn2 (protein tyrosine phosphatase, non-receptor type 2): involved in, IMP PMID:22080863
- Ptpn22 (protein tyrosine phosphatase, non-receptor type 22 (lymphoid)): involved in, ISS; ISO
- Ptpn6 (protein tyrosine phosphatase, non-receptor type 6): acts upstream of or within, IMP (negatively regulates T cell receptor signaling pathway) PMID:9064344
- Ptprj (protein tyrosine phosphatase receptor type J): involved in, IDA PMID:12913111; IEA; ISO
- Pvrig (poliovirus receptor related immunoglobulin domain containing): involved in, IEA; IBA; ISO
- Thy1 (thymus cell antigen 1, theta): involved in, IDA PMID:9285719
- Ubash3a (ubiquitin associated and SH3 domain containing, A): acts upstream of or within, IGI with Elf1 PMID:14738763 | involved in, IBA

Genes annotated directly: involved in, ISO (5):
Cd80, Cd86, Ctla4, Fgl1, Phpt1

Genes annotated directly: involved in, ISS; IEA; ISO (4):
- Ptpn11 (protein tyrosine phosphatase, non-receptor type 11)
- Pdcd1 (programmed cell death 1)
- Cbl (Cbl proto-oncogene)
- Fyn (Fyn proto-oncogene, Src family tyrosine kinase)

Genes annotated directly: involved in, IEA; ISO (6):
Nck1, Ezr, Cd160, Sla2, Btrc, Sh2d1a

Identifier: GO:0050860
Synonyms: down regulation of T cell receptor signaling pathway; down-regulation of T cell receptor signaling pathway; downregulation of T cell receptor signaling pathway; negative regulation of T cell receptor signalling pathway; negative regulation of T lymphocyte receptor signaling pathway; negative regulation of T lymphocyte receptor signalling pathway
Parent terms: is a regulation of T cell receptor signaling pathway; is a negative regulation of antigen receptor-mediated signaling pathway
Regulates: negatively regulates T cell receptor signaling pathway
